CAPZB
Homo sapiens, Harmonizome dataset Pathway Commons Protein-Protein Interactions

capping protein (actin filament) muscle Z-line, beta. This gene encodes the beta subunit of the barbed-end actin binding protein, which belongs to the F-actin capping protein family. The capping protein is a heterodimeric actin capping protein that blocks actin filament assembly and disassembly at the fast growing (barbed) filament ends and functions in regulating actin filament dynamics as well as in stabilizing actin filament lengths in muscle and nonmuscle cells. A pseudogene of this gene is located on the long arm of chromosome 2. Multiple alternatively spliced transcript variants encoding different isoforms have been found.[provided by RefSeq, Aug 2013] (NCBI Entrez Gene Database, 832)

Link: http://www.ncbi.nlm.nih.gov/gene/832
Set type: interacting protein
Association: protein-protein associations from low-throughput or high-throughput protein-protein interaction data
Measurement: association by data aggregation

Genes (1697):
EIF4G2, UBA52, LRRFIP2, HSPB1, ARPC4, COPS7B, RANBP1, CCAR1, NAPA, XRCC6, ILK, CBL, ITGB5, SF3B4, MRPS9, TK1, TIA1, PRDX3, NUP93, SERBP1, INPPL1, SEC31A, SEC24B, KRT76, TTN,
DOK1, SNRPB, KRT33B, CKAP4, NUP205, EIF5, USP39, DCXR, DNAJC7, CHMP2A, HNRNPA2B1, DCTN2, IGF2BP2, H3-4, COPE, CYTH3, THOC2, LTN1, MYO18A, SEPTIN7, ACTR3, MYO1F, PPP6R3, SKA2, TIMM50,
SKIC8, ATP9A, CES2, STRBP, ZNF207, EPS15L1, HSPA4L, MYL6B, HNRNPH3, ARPC1A, EMG1, HSP90AA1, ACSS2, GYG1, NUDT21, DYNC1LI2, RPN1, NUMA1, H3C2, ACTG1, KRT17, FDFT1, CD9, EIF3K, KIDINS220,
NME2, SERPINH1, NSF, GNB2, TUBA1A, MRPL20, ARHGEF1, HLA-B, CBR1, DYNC1I2, HSPA6, PACS1, RRAS, DLAT, WDR62, APOBEC3C, TRAF6, OLA1, MPP1, UBA3, SRSF11, NAPG, SLC16A1, PSMG2, SARS1,
DDX54, H2BC11, SLC25A5, BAG3, RBBP4, MRPL19, YWHAG, IQGAP2, CD63, GTF3C3, ACTG2, SRSF9, SND1, PLIN3, PSMA4, GDI2, JUP, PLS1, VDAC1, STON2, CHCHD2, RUVBL1, SYNPO, MCM4, FAF1,
HNRNPR, EHD4, PRPF3, ABRAXAS1, PSMD3, ECH1, RPLP2, PRPH, COPS8, SIK2, STXBP5, RBM39, RPL36A, MDH2, RECQL4, VAV3, AP2A1, GP1BB, SUPT4H1, DNAH2, NBR1, NAA38, DDX41, PPIA, PPP1CC,
NUDC, TTC9C, RPL27, PSD4, SRPK1, CDCP1, SEPTIN2, AHSA1, HCFC1, HACD3, IDH3A, TMED10, PSMC3, GTF2B, RBM7, RUVBL2, DKC1, SRRM2, VTN, ACOT13, CLIC5, VASP, RPL38, UBC, KRT14,
ATG16L1, RAP2B, CBX3, LETM2, UBR5, RPLP1, HSD17B4, FUS, EEF1E1, PAXIP1, EIF3F, LGMN, TP53I3, FNIP1, ACADM, ATXN2L, SFXN1, PSIP1, FTSJ3, RPL31, MCM7, DDX27, SRSF4, NUCLEOLIN, PPIL1,
TRIM28, HNRNPM, RPS2, KRT82, HCFC2, H2BC13, CD59, MAP1B, ALDH2, G3BP1, SMC1A, NDUFS1, LDHA, EDC4, TNPO1, GABARAP, HLA-A, ADAP1, PHB2, SHOC2, ERH, PTPN23, MYH14, NUP188, CNN2,
KANK2, SEC61B, TRMT2A, MYL12B, RPS14, MRPS34, TFAM, STIP1, ZC3HAV1, PAIP2, IPO4, MTREX, KRT4, H1-5, TAOK2, CNOT1, ESR1, FLCN, KIF2C, DDOST, ARFGEF2, EIF4A1, RPS6, SEPTIN11, BOLA2,
R3HCC1, GH1, MACF1, SOS1, SRP9, H2BC21, AGL, USP34, ATP6V1G2, SRSF6, NCKAP1, PRMT1, LARP4, SLC25A4, ARHGEF10L, SDCBP, RPL23, CHCHD3, SMCHD1, SART3, RPP14, CBR3, RAB10, MROH1, STARD10,
MCCC2, ANXA7, HSPA8, KRT9, VPS51, PRDX2, BZW2, DSG4, GSTO1, NDUFA9, UBA5, HBA2, EIF5B, TUBA1C, MOV10, PITPNB, RAB12, SDHA, PLEK2, TBC1D4, POLR2H, AIP, HP1BP3, CLTB, FLNB,
RPL29, HNRNPD, ZNF638, NCOA7, MYO9A, TUBB1, NOP2, AFDN, USP46, BRCA1, HNRNPH1, HNRNPH2, MX1, UBL5, POLDIP2, TMEM160, CALML5, COPS5, ALDH1B1, PDZD8, RANBP6, KRT8, PPP3CA, PSMB5, EIF2AK2,
EIF4G3, PRPF4, RPL32, PCCA, CLTC, RPL36AL, PELP1, ARHGAP17, ARPC3, DHX36, LGALS3BP, DLD, GSTK1, MAP1LC3B, FYCO1, TARDBP, UBB, LRPPRC, TALDO1, RPL6, SGTA, GNL2, PAICS, ILF3, CLTCL1,
MTDH, DAZAP1, SMC4, RFC4, RAN, CSNK2A1, MSN, RPL30, GNL3, UBE2M, H2BC12L, BROX, RBM34, RAB7A, PLCD3, HSPE1, ATP1B3, CCT7, SERPINB2, KRAS, PC, NPM1, HSD17B10, SFN, FARSB,
KRT6C, EIF3E, MRTO4, TRA2A, TCP1, SRI, PCM1, CTSB, FUBP3, KRT77, DCAF1, RAC1, STRN3, ACTBL2, RPL13A, LPCAT2, RBM14, AAK1, RPL7A, HSDL2, EIF6, LONP1, THRAP3, RPS17, TMOD3,
KDM1A, PRKDC, RPL14, RAB5C, HNRNPF, UNC45A, KRT31, MATR3, SRP72, PFN1, H1-2, LIN7A, PCBP2, H2BC9, NSUN2, UNC80, OXSR1, TTLL12, KEAP1, RAB11FIP5, PRP4K, RPL35, RBM3, NUP153, LYPLA1,
CDK4, SNX2, SSB, CHTOP, PFKM, ABLIM3, COPB1, FLOT2, LRRK2, GNE, PABPC4, SNX5, FTO, IRS4, RPS15A, RANBP2, BUB3, PRPS2, EIF4E, PTGES2, RTCB, SUPT5H, POLR2E, TBC1D15, C1QBP,
ARF4, ESD, ACSL3, DDA1, SQOR, INTS1, MYL12A, LUZP1, PSMD11, TCERG1, CPT1A, TGM1, SEC22B, MRPS35, TEX10, CAPZA2, FASN, ANP32B, ZCCHC8, EEF1A1, COMT, CKB, KLHL12, SCRIB, H2AC4,
CAPNS1, SGPL1, VCAM1, RPL19, PKM, ARF5, SNU13, AAMP, CTNND1, G6PD, CARM1, LMNB1, HNRNPC, EEF1A2, ABLIM1, NUP214, MPRIP, AKAP8, SLC2A3, RPL11, ATAD3A, ADD1, VCL, RPL4, ALDH18A1,
VCP, TSR1, RPL7, MAPK1, PKP1, CORO1B, PDS5A, RPS20, GSTM3, BCCIP, HSPA7, HSP90AB1, RBBP6, FAM91A1, HEXA, COPG2, PFKP, COPZ1, NME1, FNTB, CCNA2, RHEB, MCM6, RAB1A, ATP5MG,
NOP53, PLLP, MAPK8, PSMC6, DDX5, SHC1, NUDT4, PDIA6, DDX24, EIF2S1, WWP1, PPID, CYP2C8, GNPAT, ARG1, CKAP5, CTTN, HNRNPAB, VSIG8, MAP4, PIN1, EEF1B2, KRT6A, TMOD2, ARSB,
FTSJ1, SIPA1, NCBP1, TF, VTA1, UPF1, CD2AP, EIF3CL, SRRM1, PLEC, ERLIN1, SERPINB3, MAP1S, ACSM3, SHMT1, SAR1A, CUL9, DBN1, TTC39B, PWP1, PKN2, CYFIP1, GMPS, CACYBP, CYP4Z2P,
YWHAZ, KCNH2, NRDC, ZYX, ALDH3A2, YTHDF2, ELAVL1, SNRPA1, AIFM1, FLG, BABAM1, KLC4, PIGS, RBM25, SEC23B, CANX, RPS23, TOP1, UCK2, SNRPA, EIF4A3, GNB1L, VPS35, NIPSNAP1, ANXA4,
VAMP8, VPS26A, HPRT1, C11orf58, PRPF6, DDX6, RPS12, PRPF39, RCBTB1, ACTA1, PGK1, AMPD1, TPD52L2, SSR4, TAF15, RPL17, ILF2, LMNA, PI4KA, WDR48, MIF, SRSF2, YBEY, ACAT1, BAG4,
CORO1C, MCM5, FBL, SP1, GLYR1, SQSTM1, EPPK1, EP400, ATP5ME, DSC2, KRT85, SMARCC1, GARS1, PPIH, RASSF5, RPL26, AGO3, TSLIG3A, PDHA1, U2AF1, VHL, CSE1L, MSI2, H2BC15, MYO1C,
ITGA4, EPS15, HK2, UBA1, SEPTIN9, TRAPPC3, IER5, ANXA2, ARL1, OBSL1, EIF3B, SRP54, STAU1, EPB41L5, SUGP2, LIMA1, GPA33, PTTG1IP, GNB4, TARS1, SRRT, CUL3, DIAPH1, SNAP29, BCL2L2-PABPN1,
ALDH9A1, TBC1D2B, TWF2, OAT, NXF1, COG4, GDI1, CAD, SDF2, ELMO1, RPL24, SCAP, ENO2, EIF4G1, PSMA3, MARCKSL1, S100A11, SPECC1L, ITPR3, SMURF2, PRDX1, CBS, RAVER1, DAB2, YBX1,
TRIM21, PSMD2, AGFG1, STOM, QKI, SF3B1, EFHD2, APOBEC3B, SERPINB4, PDCD6, PSMB3, DDX18, TMED2, PYGB, IPO7, ACTC1, EIF3M, HADHB, NAE1, ECPAS, SLC3A2, ARL2, CST4, ZW10, DST,
PIP4K2C, KRT13, APRT, ACP1, PTGES3, BMI1, MDN1, PSMC5, KPNA2, TGM3, PTER, PRMT5, SRM, S100A7, ALDOA, SLC7A1, PFAS, NASP, DHX16, PA2G4, PYCR1, WDR11, NAP1L4, PDCD10, SARNP,
ITGB4, MTPN, SMARCA5, SMARCA4, EPDR1, GM2A, GART, HNRNPA1L2, PDLIM7, GAR1, UGDH, ZBTB21, KHSRP, ARPC2, GRPEL1, SNRPF, TKFC, U2SURP, NAA15, PARP1, XPO5, ST13, UBE2O, PCBP1, MACROH2A1,
IQGAP3, TRIM11, RPS21, XPNPEP3, ALYREF, PLA2G4A, COPS3, DSG1, TPT1, AGO1, PSME3, KRT6B, RHOB, MYH9, STMN1, DHX30, CUL2, CFL1, UACA, WASHC2C, TMED7, ETHE1, S100A9, BCLAF1, USP12,
SLIRP, GLRX3, H2AJ, MRPS22, DCD, WWP2, KRT5, MARS1, PYCR2, RBM12, COPG1, MYH11, SRSF5, IGF2BP1, AP2M1, ANKHD1, PRKCI, YWHAQ, CHMP4B, PYGL, HNRNPK, LYPLA2, DSTN, PFKL, WDR1,
HNRNPL, ACTB, LMO7, NFKB1, MCC, RPS18, YAE1, SFPQ, NAP1L1, RPS10, HSPA1B, PCMT1, IPO5, FLG2, MYO1A, ZC3H15, LCP1, ERLIN2, USP15, STK3, RARS1, GABARAPL1, MEMO1, SMAD6, SNAPIN,
SLC25A13, ERAP1, TUBA4A, LUC7L2, BRIX1, H2AC1, UBTF, PMVK, YARS1, BABAM2, LASP1, POLR2A, RPL35A, CAPZA1, STAT1, XPO7, ACSL5, SRP14, HECW2, FCHO2, UBE2Q2, ACADVL, DUSP23, RPS3A, EIF3I,
ANXA6, PPP2R1A, MINPP1, CTNNA1, DUT, FANCD2, LSM12, PAFAH1B2, CDCA4, SCIN, CAT, DYNC1LI1, TPD52, RDX, HTRA1, ATG4B, HIP1R, JUN, FSCN1, UBQLN2, CAPRIN1, LYAR, ARHGDIB, RPA2, IQSEC1,
NUP88, AP1B1, SYK, KRT80, PGAM1, CASP3, RPL23A, H2AC19, PRSS1, RPS25, HBG2, SUB1, CSNK2A2, CELF2, ANPEP, CPNE1, ESYT1, FOXK2, MCM3, SMARCB1, DDX42, GET3, ACSL4, FERMT3, HUWE1,
AIMP2, UBE2N, CLIC1, NQO1, RPL8, RPS5, CMAS, GPI, MAP3K3, CPAP, EWSR1, LUC7L3, MUC13, POTEE, LDHB, YWHAB, RPLP0, RSL1D1, NEDD4, HSP90AA2P, FBXO6, DNAJA2, SGO2, UBQLN1, NACA,
NUDT1, PAN2, CAPN1, HMGB2, HBZ, MTHFD1, BYSL, SHMT2, XRN2, RPL18, PSMB2, NSMAF, PSMA1, WDR45B, GCN1, RBBP7, CCT3, XPO1, CCDC22, P4HA2, SLC25A3, LACTB, RAB35, RAB15, PLRG1,
RPL37A, MAPK3, PSMG1, SLC25A11, RBMXL2, KNTC1, ERP44, FLII, AP2B1, HSP90AB2P, KRT35, KRT81, DECR1, RPL21, ASNS, RPS3, VPS28, C18orf32, TMEM33, AGPS, MRPL17, HNRNPDL, SF3A3, TUFM, NARS1,
KRT10, IGHG1, YES1, HERC2, DHX15, STXBP3, SAMHD1, YTHDC2, NOC3L, LBR, FLNA, PFKFB2, CDC42, ALDOC, RPS4X, AARS1, RPS8, TXN, RAB5B, RFC2, MYO1B, TMED9, IST1, PTBP1, LRRC15,
MRPS6, MVB12A, DDX39B, XPOT, DYNLL1, PPP1R9B, TKT, PLOD3, GOLGA2, SCP2, SYNCRIP, VAC14, TOP2A, ST13P4, RBM4B, NSDHL, KRT24, H4C6, CHD4, ARAP1, DMWD, MMP2, RPL27A, FEN1, ATG3,
ITGA2, CALM1, HLA-H, KARS1, S100A16, TENM3, ADD3, CCT4, RRP1, STAT3, RIPK3, YBX3, ACLY, TIAL1, VARS1, PRKCB, HNRNPA0, IKBKE, PSMB1, RAP1B, ACTR2, RPS9, TICAM2, ZNF326, NDUFA2,
PPP2R2B, ATP5F1B, DARS1, RPL3, AKR1C1, HSPA5, RPS27, LANCL1, SLC2A14, RAC2, BARD1, NOM1, SLC1A5, CASK, TUBB6, LLGL2, EBNA1BP2, GSTM1, FOXK1, RALA, LGALS7B, AGO2, RABL6, AIMP1, PCBD1,
KPNB1, EPCAM, BZW1, TTBK2, PDCD5, ITGB1, ITSN2, SLC25A24, NIPSNAP2, RPS24, SEC24A, BLVRB, MIDEAS, PPA1, PUF60, RPS19, ARHGAP1, POF1B, ACOX1, PHGDH, SNRNP200, PPP2CA, DNAJB1, SMARCC2, SERTAD4,
HMGB1, RPS16, NEK9, FLOT1, OSBP, SAFB, TRAP1, RCC2, PNP, PHB1, SLC2A1, PAFAH1B3, NHP2, SNRNP70, TMPO, IMMT, B3GAT3, ALKBH7, FAR2, CDSN, SCYL2, CAMK2G, MEPCE, CTSA, QPCT,
TSNAX, CCT8, PRDX4, RAE1, ATP6V1H, KRT18, PEF1, HMGA1, SUPT16H, KRT71, REPS1, COPA, DOK7, SLC25A6, STRAP, IARS1, CYCS, WDR77, CSNK2B, DEK, RALY, PES1, TFRC, CDK1, COPB2,
DPY30, RPS15, ACACB, MDC1, LARS1, CSTB, PUM1, TYMS, PABPN1, GFAP, RBM4, COASY, PPP1CB, RTRAF, TRIM45, CYTH2, AZGP1, VDAC2, DDX21, CCM2L, SMAP2, RBMXL1, ANK2, PFDN2, MAGOH,
NEXN, LGALS3, EGFR, TOMM70, COXFA4, LUZP2, MCCC1, HNRNPU, GMFB, PSMA6, PPP3CB, GOLGA7, CAND1, ANP32A, SDHB, RBMX, PSMD12, WASHC4, RAB11B, PSMA5, WBP2, HSPH1, MYL6, IGF2R, MDM2,
ITGAV, THNSL1, PPT1, WDR36, TSR2, RPL10L, DCTPP1, MACROD1, ENO1, PEBP1, LAP3, DHX9, SERPINB13, MRPS27, MAP1A, IDI1, AHCY, GABARAPL2, ACO2, SMG1, ITGA3, OGT, PHF5A, ACTN1, YWHAH,
GRWD1, SNAP23, PRPF40A, CAP1, SRPK2, RPL5, MYH10, RCN2, FN1, MRPS28, DAP3, IRGQ, DDX1, MAMDC2, DIMT1, MRPL43, NDUFS2, CFL2, HSPA1L, CDC5L, ITCH, ATP5F1A, RAB6A, LSM3, S100A6,
SET, RPL10, YWHAE, IWS1, PSMA7, CARMIL1, MYBBP1A, DYNC1H1, USP7, DDX17, EPN1, FAM151B, RPL34, HADHA, SLC25A1, LSM2, F7, BRI3BP, IGKV1-5, TBL2, RPL15, XRCC5, PPP1R12A, RCC1, CYTH1,
COPS7A, NUP210, RPS27L, NECAP2, EIF3C, LRBA, COPS2, PAPSS1, SNRPD1, RALB, MYO1E, BAG6, RPL13, HSPG2, SSU72, ANXA1, FIG4, CDH1, NDUFV2, CCT2, PRKCA, EIF3D, EIF2S3, NDUFS3, LGALS1,
DDX47, AK2, SEC24C, PLCB3, U2AF2, MAPRE1, AGR2, ATP1A1, TP53BP1, RNH1, KRT3, UBR4, SSRP1, SRP68, RPS11, EIF4H, FNTA, ATP5F1C, EPB41L2, PTPN11, GLO1, DGAT2L7P, HBB, SRSF3, BLNK,
CTNNB1, SSBP1, NOP56, H2AZ2, ACACA, RPL28, DDX3X, AP2A2, TUBA1B, RSU1, IGHG2, PTK2B, NUP155, UBE2NL, PDAP1, AHNAK, BAG5, SNRNP27, EIF5A, UBE2L3, RPL36, PPIB, USP11, PTPN9, ITGA6,
POLR2C, SNRPC, TUBB2A, CDC37, UTP3, FKBP4, CCT5, KRT16, SEC23A, G3BP2, CSTA, ACTA2, SERPINB1, RAI14, ESYT2, RO60, ALB, RAB33B, COPS4, EPB41L1, DNAAF5, LARP1, ARPC5, EIF3L, EIF4EBP3,
RPTN, VIM, PPP1CA, PURA, RAB39A, TUBB3, TMED1, EPRS1, PIK3R2, RBM28, EHD1, DHX57, PSMA2, GALK1, FLNC, USP9X, RACK1, ANXA11, BPNT1, P4HB, LRRC59, EIF3H, PPP2R1B, COG1, MYO6,
PAWR, FANCI, PPP4C, ARF6, CBLB, IGHM, VAPA, RPL12, ARHGAP8, COBLL1, COPS6, UBAP2L, ETF1, EXOSC3, NADSYN1, KRT19, RPS28, SNRPE, TMEM109, EEF1D, EXOSC9, DDX50, H1-4, ABRAXAS2, TUBB,
NTPCR, SPECC1, TOP2B, RPL10A, SRSF1, KRT78, DTYMK, NAT10, NUFIP2, FAU, BAG2, SVIL, PICALM, CTPS1, PRDX6, SKA3, MRPL13, SPTAN1, HDAC1, MOGS, TPM2, PCCB, ARCN1, GPC4, PRPF8,
IQGAP1, TOMM34, BRCC3, SNRPD3, ANAPC1, PDCD6IP, EFTUD2, PSPC1, SCCPDH, GUCY2F, RPN2, TNRC6B, NOP58, DNAJC10, AKR7A2, EZR, SNRPD2, MRPL12, UBXN1, GSTP1, FUBP1, HSPA9, GLUD1, ZRANB2, SPTBN1,
GPC6, SUCLG2, THOC6, KIF5B, TCEAL1, PLS3, KYAT3, HDAC2, CNOT9, TUT4, TFG, AP3S1, PTN, CIRBP, PFN2, HYOU1, STBD1, TLN1, UIMC1, GTPBP4, LIN7C, CRKL, LRRC47, SMU1, PSMD9,
POP1, ADAMTSL4, RPSA, GTF2I, STK4, RPL18A, NIF3L1, DPF2, SRSF10, EMD, ASAH1, CAMK2D, CNBP, EEF1G, HIP1, GNAI3, PSMD13, EIF3A, RPS26, ATP6V1B2, QARS, CUL4A, DLST, CPSF6, TAGLN2,
RAB14, RPS13, ANKRD17, KRT2, AKT1, TUBB4B, RPA1, APOE, ACTN4, ARF3, CPSF7, PHLDB1, DNAJA1, S100A8, GALE, BCKDHA, KRT75, CLNS1A, PABPC1, HBG1, CDK2, VSNL1, GSN, ARNT, MYO3B,
HSPD1, NONO, COG6, ARF1, RPS7, SAFB2, PRRC2C, HNRNPCL1, CD44, MPP2, NQO2, MAP7, PHLPP1, GRB2, SF3B3, KBTBD6, PRPF19, LGALS4, SNRPG, DRG1, BMP2K, KRT32, TCOF1, PGAM2, CLIC2,
TPM3, TGM2, HNRNPA1, TRIP12, ATG7, SKIC3, CAPG, TPM1, GPN1, CLTA, NDUFA5, SRSF7, PGAM5, HNRNPUL1, DNMT1, SNX3, POLR1C, MBNL1, UTP18, MKI67, PDXK, HNRNPA3, MCM2, KRT1, AP2S1,
PCNA, DNAJB11, PSMB6, STX4, SF1, GAPDH, TMC1, DAPK3, HSPA4, DDB1, PDLIM5, SERPINB6, CTSD, EEF2, RFC1, FMR1, RAB11A, PDHB, TSPAN8, DNM2, MYL4, SAR1B, ABCE1, SARS2, CCT6A,
LAMP1, HEATR1, ABCF1, ACBD5, VAV2, RACGAP1, ITGA5, RRP12, PRPF38B, HBE1, H1-10, EPB41, PIP, MCAM, CSNK1A1, PHACTR4, WDR5, NPEPPS, CTSH, CALR, PDIA3, KRT7, HSP90B1, H1-3, PPP2CB,
ARRB1, GANAB, EXOC4, DSP, RPL22, GYS1, IMPDH2, ANKFY1, SYNGR2, IGF2BP3, PLOD1, PGGT1B, SKA1, CSNK1A1L, GLMN, GNB1, STAT5B, EIF5A2, MRPS23, TPR, GGH, ATP5PO
